Organism: Homo sapiens
Source: Harmonizome dataset DrugBank Drug Targets
Set type: drug
Association: protein-drug associations by manual literature curation
Measurement: association by literature curation

Genes (10):
- HS3ST1 (heparan sulfate-glucosamine 3-sulfotransferase 1)
- HS3ST3A1 (heparan sulfate-glucosamine 3-sulfotransferase 3A1)
- NDST1 (N-deacetylase and N-sulfotransferase 1)
- RNASE1 (ribonuclease A family member 1, pancreatic)
- RNASE2 (ribonuclease A family member 2)
- SULT1A1 (sulfotransferase family 1A member 1)
- SULT1B1 (sulfotransferase family 1B member 1)
- SULT1E1 (sulfotransferase family 1E member 1)
- SULT2A1 (sulfotransferase family 2A member 1)
- SULT2B1 (sulfotransferase family 2B member 1)

Gene set: Adenosine-3'-5'-Diphosphate
Link: http://www.drugbank.ca/drugs/DB01812
